Fischerella ambigua UTEX 1903: curated Gene Ontology annotations
Source: UniProt-GOA
Evidence codes: EXP inferred from experiment

dimethylallyltranstransferase activity (molecular function, GO:0004161)
- ambP2 (Dimethylallyltranstransferase): enables, EXP PMID:24180436
